Transcription factor: ZNF699 (zinc finger protein 699)
Species: Homo sapiens
Database: ChEA3 tissue library, muscle
Content: genes co-expressed with the factor in samples of this tissue

Co-expressed genes (300):
PDGFC, TCP11L1, STK17B, MAN2A1, MYO5A, DNAJB4, EPS8, HHAT, TRAK2, ADAM17, WASHC4, IQGAP1, SOCS4, RAP1GDS1, AC009237.17, AC009238.7, SRBD1, ZBTB41, DSEL, AK5, UHMK1, ASCC3, B3GALT2, EXOC1, ASAP2,
SGTB, ADAM10, C1GALT1, HPS5, PAFAH1B2, DNAJB14, TMOD3, SSR3, TNPO1, VPS4B, KCNH1, NLRP10, DNAJC3, RASA1, AP3B1, KIF13B, ARHGEF28, RECQL, TOPORS, NBN, PIGCP1, TBK1, STARD13, NAV3, ARB2A,
MYO1E, MOB1A, LRRC17, ROCK1, ARFGAP3, ETAA1, DLG1, MAN1A2, TMX1, RAB22A, P4HA2, VMA21, APBB2, RUNX2, IRAK4, NNMT, LCA5, PTCHD4, UGGT1, CFAP97, CDC42EP3, BAG5, ATP2B1, ZBTB1, PIGK,
STAM2, GGCX, LIN7C, AGPS, ZNF845, SRPX2, ARHGAP12, UGCG, EXOC5, TMCO1, ACAP2, CD109, BZW1P2, ITGBL1, RLIM, RO60, POLH, SLC39A9, FGF14, ADAMTS6, RP11-745A24.1, GOPC, ZMAT3, SLFN12, ZFP28,
AQR, XRN2, ATL3, MUSK, CAVIN2, ATP10D, PDZD8, SMC6, SNAPC1, CMTR2, BNIP2, SNX14, NIN, TWF1, FAM3C2P, TUT7, DYNC1LI2, SPART, RP11-775A1.2, ZNF841, ACTR3, CALU, SLFN5, TMX3, TENT4B,
TNFSF4, EIF2S1, GALNT7, IFITM10, PDE10A, SOAT1, AC093616.4, SHOC2, ZNF229, ZNF28, SMIM3, BBS10, ZUP1, TBCEL, CAV2, SYT1, GTF2A1, ADAM9, ZNF221, ZDHHC20, NUDT19P5, GTF2H1, EDEM3, KCNJ6, RP11-70K10.2,
RBM45, ZSCAN20, SRPK2, ZBTB24, UBA6, HIF1A, VGLL3, SMU1, ARFIP1, FMN1, SLC35F5, BROX, SACM1L, ALDH1A1, FRMD6, TBC1D12, SARDH, GLS, FAM111A, ITGB1, TBC1D19, ANKRD28, TFPI, STXBP5, ATF6,
AC013264.1, UTP25, FKTN, ZNF112, LDAH, TM9SF3, FAT1, TMSB10, BBX, GPATCH11, KIAA1586, CALHM5, ACSL3, PTAR1, PAPSS1, NBPF19, ATP11B, ABL2, PSEN1, ZNF654, RP11-529A4.4, PRKD1, RPE, PTEN, HTRA1,
DCUN1D3, SPTLC1, TGFBI, CSNK1G1, JAM3, MAMDC2, GALNT5, ITPRIPL2, GASK1B, STC2, SAR1A, AL109923.1, FAM3C, ARHGAP24, SKIC3, VPS41, ZNF816, ZNF184, COG3, MAP3K5, DYNC2H1, TMED7, TRIM38, EMC1, NPHP3,
GTF2E2, MDM2, MFAP3, VCF1, ZNF260, MIS18BP1, HERC4, FER, CDKL4, FHIP2A, SERINC3, SMARCAD1, NUDCD1, LSP1, SPTLC2, CHRNA1, RPGRIP1L, MAP3K7, SLC30A7, RP13-461N9.2, PRKX, DCAF17, ARHGAP18, CSNK1G3, ELMOD2,
ATR, FAP, BBS7, ACSL4, RBBP9, ZMPSTE24, KLHL9, SRGN, ZNF451, PCDH9, REEP3, ATP6V1A, CEP57L1, PRPF40A, TLR4, EVI5, DHX8, TGFBRAP1, CRIM1, BCL10, TMTC3, MGAT2, ZMYM1, ANXA5, CDH13,
ATM, R3HCC1L, CDC42BPA, SECISBP2L, ANKRD42, ZNF559-ZNF177, SBNO1, NPTX2, RRAS2, ANTXR1, CAV1, GRAMD2B, RP2, COL25A1, SAMD5, BCAT1, SCN8A, RAPH1, TRIM59, STX6, GCC2, YES1, DCLRE1C, GNAI3, IFIT5
